PMC3348545-NIHMS263168-supplement-3.pdf-98-MEIS1 MEIS1
Homo sapiens, Enrichr library Rummagene transcription factors

Study: PMC3348545
Set type: gene sets mined from supplementary tables of open-access papers
Resource: https://rummagene.com/

Genes (49):
ASPRV1, NAGK, PCBP1, SNRNP27, ANKRD53, MCEE, FBXO48, PROKR1, VAX2, PLEK, PAIP2B, TEX261, ANTXR1, PNO1, MPHOSPH10, CNRIP1, TIA1, CLEC4F, GMCL2, C1D, SNRPGP15, PCYOX1, ADD2, APLF, CD207,
GFPT1, SPR, CYP26B1, EMX1, FIGLA, ETAA1, MXD1, GMCL1, GKN1, EXOC6B, ARHGAP25, NFU1, SNRPG, DYSF, PPP3R1, ANXA4, GKN2, TIMCC, AAK1, ATP6V1B1, DNAAF10, TGFA, BMP10, ZNF638
